Organism: Homo sapiens
Source: miEAA, miRPathDB GO Biological process mature

microRNAs (32):
- hsa-miR-101-3p
- hsa-miR-106a-5p
- hsa-miR-128-3p
- hsa-miR-130a-3p
- hsa-miR-144-3p
- hsa-miR-145-5p
- hsa-miR-146a-5p
- hsa-miR-153-3p
- hsa-miR-18a-5p
- hsa-miR-199a-5p
- hsa-miR-200a-3p
- hsa-miR-200a-5p
- hsa-miR-200b-3p
- hsa-miR-203a-3p
- hsa-miR-204-5p
- hsa-miR-205-5p
- hsa-miR-21-5p
- hsa-miR-211-5p
- hsa-miR-214-3p
- hsa-miR-22-3p
- hsa-miR-26a-5p
- hsa-miR-29b-1-5p
- hsa-miR-29b-3p
- hsa-miR-34a-3p
- hsa-miR-34a-5p
- hsa-miR-34b-5p
- hsa-miR-34c-3p
- hsa-miR-34c-5p
- hsa-miR-422a
- hsa-miR-449a
- hsa-miR-574-3p
- hsa-miR-590-5p

microRNA set: positive regulation of epithelial to mesenchymal transition
